Compound: Cirsimaritin
Species: Homo sapiens
Database: DSigDB
Evidence: ChEMBL activity

Targets (1):
- GBA1 (glucosylceramidase beta 1): Potency 10000.0 nM
